Phenotype: Limb duplication
Species: Homo sapiens
Database: Human Phenotype Ontology gene annotations
Description: Congenital duplication of all or part of a limb.
Identifier: HP:0100524
Synonyms: Dimelia
Parent terms: is a Abnormal limb bone morphology

Genes with this phenotype in their diseases (1):
- LMBR1 (limb development membrane protein 1): Laurin-Sandrow syndrome (ORPHA:2378, frequent)
